Relations of Homo sapiens SPATA31E1 in curated interaction databases, through Pathway Commons

SPATA31E1 interacts with AP2B1 (IntAct) [PMID 35044719]; EPS15 (IntAct/BioGRID) [PMID 35044719]; HNRNPD (IntAct/BioGRID) [PMID 30021884]; MYC (IntAct) [PMID 21150319]; RPL14 (IntAct/BioGRID) [PMID 30021884].